GO0050815 phosphoserine binding
Mus musculus, miEAA, miRWalk GO mature

microRNAs (11):
- mmu-miR-149-5p
- mmu-miR-15a-5p
- mmu-miR-19b-3p
- mmu-miR-24-3p
- mmu-miR-26a-5p
- mmu-miR-301b-3p
- mmu-miR-324-3p
- mmu-miR-340-5p
- mmu-miR-541-5p
- mmu-miR-7b-5p
- mmu-miR-9-5p
